Organism: Mus musculus
Source: MSigDB 2026.2.Mm, Mammalian Phenotype Ontology

Members (13):
- Adamts3 (ADAM metallopeptidase with thrombospondin type 1 motif 3)
- B9d2 (B9 protein domain 2)
- Celf4 (CUGBP, Elav-like family member 4)
- Crim1 (cysteine rich transmembrane BMP regulator 1)
- Dhx35 (DEAH-box helicase 35)
- Mrtfb (myocardin related transcription factor B)
- Mybphl (myosin binding protein H-like)
- Pth1r (parathyroid hormone 1 receptor)
- Rala (Ras like proto-oncogene A)
- Rpgrip1l (Rpgrip1-like)
- Setd5 (SET domain containing 5)
- Sh3pxd2a (SH3 and PX domains 2A)
- Tcf7l2 (transcription factor 7 like 2, T cell specific, HMG box)

Gene set: MP_ABNORMAL_BASILAR_ARTERY_MORPHOLOGY
any structural anomaly of the unpaired artery that is formed by the union of the two vertebral arteries, runs forward within the skull just under the pons, divides into the two posterior cerebral arteries, and supplies the pons, cerebellum, posterior part of the cerebrum, and the inner ear
Exact source: MP:0013186
